# positive regulation of guanylate cyclase activity (GO:0031284)

Organism: Homo sapiens
Source: miEAA, GO Annotations indirect mature

microRNAs (24):
- hsa-miR-143-3p
- hsa-miR-146a-5p
- hsa-miR-147a
- hsa-miR-155-5p
- hsa-miR-200c-3p
- hsa-miR-24-3p
- hsa-miR-26a-5p
- hsa-miR-335-3p
- hsa-miR-335-5p
- hsa-miR-3622a-5p
- hsa-miR-3911
- hsa-miR-4269
- hsa-miR-4708-5p
- hsa-miR-4710
- hsa-miR-4770
- hsa-miR-543
- hsa-miR-574-5p
- hsa-miR-6088
- hsa-miR-644a
- hsa-miR-6715b-5p
- hsa-miR-6768-5p
- hsa-miR-6867-5p
- hsa-miR-7855-5p
- hsa-miR-8485
